GO term: DNA damage response
Species: Rattus norvegicus
Database: Gene Ontology annotations
Description: Any process that results in a change in state or activity of a cell (in terms of movement, secretion, enzyme production, gene expression, etc.) as a result of a stimulus indicating damage to its DNA from environmental insults or errors during metabolism.
Identifier: GO:0006974
Synonyms: cellular DNA damage response; cellular response to DNA damage stimulus; response to genotoxic stress
Parent terms: is a cellular response to stress
Child terms with annotated genes: DNA repair (422); DNA damage tolerance (33); intrinsic apoptotic signaling pathway in response to DNA damage (74); signal transduction in response to DNA damage (164); telomere maintenance in response to DNA damage (10); DNA repair-dependent chromatin remodeling (26); broken chromosome clustering (2)
Aspect: biological process
Further genes annotated only to more specific terms: 399
Evidence codes: IBA biological aspect of ancestor; IDA direct assay; IEA electronic annotation; IEP expression pattern; IMP mutant phenotype; ISO sequence orthology; ISS sequence or structural similarity; TAS traceable author statement

Genes annotated directly (19):
- Plk3 (polo-like kinase 3): involved in, ISS; IBA; IEA; ISO
- Cdk2 (cyclin dependent kinase 2): involved in, IMP PMID:19151707
- Xrcc1 (X-ray repair cross complementing 1): involved in, IEP PMID:11056294
- Mgmt (O-6-methylguanine-DNA methyltransferase): acts upstream of or within, ISO | involved in, IEP PMID:12815001
- Cdk5 (cyclin-dependent kinase 5): involved in, IMP PMID:19151707
- Cdk6 (cyclin-dependent kinase 6): involved in, IMP PMID:19151707
- Atm (ATM serine/threonine kinase): acts upstream of or within, ISO | involved in, IDA PMID:12915485; IMP PMID:19151707; IMP PMID:19557000; IEA; 1 more
- Cdkn2aip (CDKN2A interacting protein): involved in, ISS; IBA; IEA; ISO
- Brat1 (BRCA1-associated ATM activator 1): involved in, IEA; IBA; ISO
- Rad50 (RAD50 double strand break repair protein): acts upstream of or within, ISO | involved in, IEP PMID:11056294
- Fancg (FA complementation group G): acts upstream of or within, ISO | involved in, IBA; IEA
- Tipin (timeless interacting protein): involved in, IEA; IBA
- Gadd45a (growth arrest and DNA-damage-inducible, alpha): involved in, TAS PMID:11964479
- Rps3 (ribosomal protein S3): involved in, IDA (occurs in hippocampal neuron) PMID:20605787; ISO
- Cbl (Cbl proto-oncogene): involved in, IEP PMID:19546888
- Parp1 (poly (ADP-ribose) polymerase 1): acts upstream of or within, ISO | involved in, IDA PMID:15857403; ISS; IEA; ISO
- Akt1 (AKT serine/threonine kinase 1): involved in, IDA (occurs in hippocampal neuron) PMID:20605787
- Brsk2 (BR serine/threonine kinase 2): involved in, ISS PMID:15150265
- Fancf (FA complementation group F): acts upstream of or within, ISO | involved in, IBA

Genes annotated directly: involved in, ISO (116):
- Bcl2 (BCL2, apoptosis regulator)
- Prkcd (protein kinase C, delta)
- H2ac25 (H2A clustered histone 25)
- Ddb2 (damage specific DNA binding protein 2)
- Zfp385a (zinc finger protein 385A)
- Nek4 (NIMA-related kinase 4)
- Prkdc (protein kinase, DNA-activated, catalytic subunit)
- H2ac1 (H2A clustered histone 1)
- Mrnip (MRN complex interacting protein)
- H2ac10 (H2A clustered histone 10)
- Ankle1 (ankyrin repeat and LEM domain containing 1)
- Acer2 (alkaline ceramidase 2)
- Cbx5 (chromobox 5)
- Stxbp4 (syntaxin binding protein 4)
- hist1h2ail2 (histone cluster 1, H2ai-like2)
- H2ac21 (H2A clustered histone 21)
- H2ac12 (H2A clustered histone 12)
- Mdc1 (mediator of DNA damage checkpoint 1)
- Prmt1 (protein arginine methyltransferase 1)
- Taf1 (TATA-box binding protein associated factor 1)
- Rfwd3 (ring finger and WD repeat domain 3)
- Msl2 (MSL complex subunit 2)
- Top2a (DNA topoisomerase II alpha)
- Fbxo5 (F-box protein 5)
- Bod1l1 (biorientation of chromosomes in cell division 1-like 1)
- Traip (TRAF-interacting protein)
- Yy1 (YY1 transcription factor)
- Tp63 (tumor protein p63)
- Rbx1 (ring-box 1)
- Xrcc5 (X-ray repair cross complementing 5)
- Vav3 (vav guanine nucleotide exchange factor 3)
- Wdr76 (WD repeat domain 76)
- Usp51 (ubiquitin specific peptidase 51)
- Morc2 (MORC family CW-type zinc finger 2)
- Fbh1 (F-box DNA helicase 1)
- Bccip (BRCA2 and CDKN1A interacting protein)
- Cip2a (cellular inhibitor of PP2A)
- Nedd4 (NEDD4 E3 ubiquitin protein ligase)
- Mnda (myeloid cell nuclear differentiation antigen)
- Hist1h2ai (histone cluster 1, H2ai)
- Smc5 (structural maintenance of chromosomes 5)
- H2ac18 (H2A clustered histone 18)
- Zranb3 (zinc finger RANBP2-type containing 3)
- Etaa1 (ETAA1 activator of ATR kinase)
- Mir193a (microRNA 193a)
- Cbx3 (chromobox 3)
- Hist1h2ac (histone cluster 1 H2A family member C)
- Phf13 (PHD finger protein 13)
- H2ac23 (H2A clustered histone 23)
- Brd4 (bromodomain containing 4)
- Ube2b (ubiquitin-conjugating enzyme E2B)
- C1h10orf90 (similar to human chromosome 10 open reading frame 90)
- Slfn9 (schlafen family member 9)
- Aplf (aprataxin and PNKP like factor)
- Hist2h2aa2 (histone cluster 2 H2A family member A2)
- Mapt (microtubule-associated protein tau)
- Endog (endonuclease G)
- Fbxo45 (F-box protein 45)
- Rbbp6 (RB binding protein 6, ubiquitin ligase)
- Oard1 (O-acyl-ADP-ribose deacylase 1)
- Rad9a (RAD9 checkpoint clamp component A)
- Nupr2 (nuclear protein 2, transcriptional regulator)
- Gnl1 (G protein nucleolar 1)
- Npas2 (neuronal PAS domain protein 2)
- Rad51ap1 (RAD51 associated protein 1)
- Rassf1 (Ras association domain family member 1)
- Fh (fumarate hydratase)
- H2ac20 (H2A clustered histone 20)
- Xiap (X-linked inhibitor of apoptosis)
- Mapk15 (mitogen-activated protein kinase 15)
- Rad51 (RAD51 recombinase)
- Ubr5 (ubiquitin protein ligase E3 component n-recognin 5)
- Cyren (cell cycle regulator of NHEJ)
- Zbtb4 (zinc finger and BTB domain containing 4)
- Rpa1 (replication protein A1)
- Fam111a (FAM111 trypsin like peptidase A)
- Sirt7 (sirtuin 7)
- LOC100910554 (histone H2A type 1-like)
- Spidr (scaffold protein involved in DNA repair)
- Pagr1 (Paxip1-associated glutamate-rich protein 1)
- Brca2 (BRCA2, DNA repair associated)
- Rbm24 (RNA binding motif protein 24)
- Nkx3-1 (NK3 homeobox 1)
- Alkbh8 (alkB homolog 8, tRNA methyltransferase)
- Herc2 (HECT and RLD domain containing E3 ubiquitin protein ligase 2)
- Wrn (WRN RecQ like helicase)
- Parp2 (poly (ADP-ribose) polymerase 2)
- Slf1 (SMC5/6 complex localization factor 1)
- Hist1h2af (histone cluster 1 H2A family member F)
- Ddx11 (DEAD/H-box helicase 11)
- Fmn2 (formin 2)
- Wac (WW domain containing adaptor with coiled-coil)
- Bcl3 (BCL3, transcription coactivator)
- Mill1 (MHC I like leukocyte 1)
- Rnf169 (ring finger protein 169)
- Ddb1 (damage-specific DNA binding protein 1)
- H2ax (H2A.X variant histone)
- LOC134486336 (ewing's tumor-associated antigen 1 homolog)
- Tank (TRAF family member-associated NFKB activator)
- Spdya (speedy/RINGO cell cycle regulator family member A)
- Hist1h2al1 (histone cluster 1 H2A family like 1)
- Mir34a (microRNA 34a)
- Hist1h2an (histone cluster 1, H2an)
- Hist1h2ah (histone cluster 1 H2A family member H)
- H2ac4 (H2A clustered histone 4)
- Yap1 (Yes1 associated transcriptional regulator)
- Mcm7 (minichromosome maintenance complex component 7)
- Ercc6l2 (ERCC excision repair 6 like 2)
- Dyrk2 (dual specificity tyrosine phosphorylation regulated kinase 2)
- Csnk2a1 (casein kinase 2 alpha 1)
- Bbc3 (Bcl-2 binding component 3)
- Psme4 (proteasome activator subunit 4)
- Plk5 (polo-like kinase 5)
- Cbx1 (chromobox 1)
- Usp28 (ubiquitin specific peptidase 28)
- H2aj (H2A.J histone)

Genes annotated directly: involved in, IEA; ISS; ISO (4):
- Hmces (5-hydroxymethylcytosine binding, ES cell specific)
- Pclaf (PCNA clamp associated factor)
- Rnf8 (ring finger protein 8)
- Sprtn (SprT-like N-terminal domain)

Genes annotated directly: involved in, IEA; ISO (53):
- Abl1 (ABL proto-oncogene 1, non-receptor tyrosine kinase)
- Aff1 (ALF transcription elongation factor 1)
- Aim2 (absent in melanoma 2)
- Alkbh7 (Alkbh7 RNA demethylase)
- Bcl6 (BCL6, transcription repressor)
- Bclaf1 (BCL2-associated transcription factor 1)
- Blm (BLM RecQ like helicase)
- Brsk1 (BR serine/threonine kinase 1)
- Cdk1 (cyclin-dependent kinase 1)
- Ctla4 (cytotoxic T-lymphocyte-associated protein 4)
- Cul4a (cullin 4A)
- Dgcr8 (DGCR8 microprocessor complex subunit)
- Dtl (denticleless E3 ubiquitin protein ligase adapter)
- Ercc8 (ERCC excision repair 8, CSA ubiquitin ligase complex subunit)
- Fancl (FA complementation group L)
- Flywch1 (FLYWCH-type zinc finger 1)
- Foxp1 (forkhead box P1)
- Gnb1l (G protein subunit beta 1 like)
- Helb (DNA helicase B)
- Hpf1 (histone PARylation factor 1)
- Inip (INTS3 and NABP interacting protein)
- Ints3 (integrator complex subunit 3)
- Kin (Kin17 DNA and RNA binding protein)
- Mapkapk2 (MAPK activated protein kinase 2)
- Mcm10 (minichromosome maintenance 10 replication initiation factor)
- Mettl3 (methyltransferase 3, N6-adenosine-methyltransferase complex catalytic subunit)
- Mtrex (Mtr4 exosome RNA helicase)
- Nfatc2 (nuclear factor of activated T-cells 2)
- Nipbl (NIPBL, cohesin loading factor)
- Nop53 (NOP53 ribosome biogenesis factor)
- Nrde2 (NRDE-2, necessary for RNA interference, domain containing)
- Nsmce4a (NSE4A component of SMC5/6 complex)
- Paxx (PAXX, non-homologous end joining factor)
- Pias1 (protein inhibitor of activated STAT, 1)
- Pidd1 (p53-induced death domain protein 1)
- Pnkp (polynucleotide kinase 3'-phosphatase)
- Polk (DNA polymerase kappa)
- Polq (DNA polymerase theta)
- Rif1 (replication timing regulatory factor 1)
- Samhd1 (SAM and HD domain containing deoxynucleoside triphosphate triphosphohydrolase 1)
- Setx (senataxin)
- Sirt4 (sirtuin 4)
- Slf2 (SMC5/6 complex localization factor 2)
- Smc6 (structural maintenance of chromosomes 6)
- Spindoc (spindlin interactor and repressor of chromatin binding)
- Stk38 (serine/threonine kinase 38)
- Tigar (TP53 induced glycolysis regulatory phosphatase)
- Topbp1 (DNA topoisomerase II binding protein 1)
- Ubqln4 (ubiquilin 4)
- Usp47 (ubiquitin specific peptidase 47)
- Zbtb1 (zinc finger and BTB domain containing 1)
- Zdhhc16 (zDHHC palmitoyltransferase 16)
- Zdhhc20 (zDHHC palmitoyltransferase 20)

Genes annotated directly: acts upstream of or within, ISO (53):
- Abcc1 (ATP binding cassette subfamily C member 1)
- Ash2l (ASH2 like histone lysine methyltransferase complex subunit)
- Atad5 (ATPase family, AAA domain containing 5)
- Bax (BCL2 associated X, apoptosis regulator)
- Bbs10 (Bardet-Biedl syndrome 10)
- Btg2 (BTG anti-proliferation factor 2)
- Casp3 (caspase 3)
- Ccdc13 (coiled-coil domain containing 13)
- Ccnk (cyclin K)
- Chd2 (chromodomain helicase DNA binding protein 2)
- Ctc1 (CST telomere replication complex component 1)
- Ddias (DNA damage-induced apoptosis suppressor)
- Ercc1 (ERCC excision repair 1, endonuclease non-catalytic subunit)
- Ercc6 (ERCC excision repair 6, chromatin remodeling factor)
- Fancd2 (FA complementation group D2)
- Hltf (helicase-like transcription factor)
- Hus1 (HUS1 checkpoint clamp component)
- Ier3 (immediate early response 3)
- Immp2l (inner mitochondrial membrane peptidase subunit 2)
- Kdm4d (lysine demethylase 4D)
- Knl1 (kinetochore scaffold 1)
- Mael (maelstrom spermatogenic transposon silencer)
- Mapk1 (mitogen activated protein kinase 1)
- Mapk14 (mitogen activated protein kinase 14)
- Mapk3 (mitogen activated protein kinase 3)
- Mcl1 (MCL1 apoptosis regulator, BCL2 family member)
- Mlh1 (mutL homolog 1)
- Msh2 (mutS homolog 2)
- Ncoa6 (nuclear receptor coactivator 6)
- Nek1 (NIMA-related kinase 1)
- Nuggc (nuclear GTPase, germinal center associated)
- Ogg1 (8-oxoguanine DNA glycosylase)
- Parg (poly (ADP-ribose) glycohydrolase)
- Pierce1 (piercer of microtubule wall 1)
- Pms2 (PMS1 homolog 2, mismatch repair system component)
- Rad23a (RAD23 nucleotide excision repair protein A)
- Rad23b (RAD23 nucleotide excision repair protein B)
- Rad51d (RAD51 paralog D)
- Rad54b (RAD54 homolog B)
- Rad54l (RAD54 like)
- Rbbp5 (RB binding protein 5, histone lysine methyltransferase complex subunit)
- Setd7 (SET domain containing 7, histone lysine methyltransferase)
- Sfpq (splicing factor proline and glutamine rich)
- Sgk1 (serum/glucocorticoid regulated kinase 1)
- Shprh (SNF2 histone linker PHD RING helicase)
- Suv39h1 (SUV39H1 histone lysine methyltransferase)
- Trex1 (three prime repair exonuclease 1)
- Ube2e2 (ubiquitin-conjugating enzyme E2E 2)
- Ugt1a1 (UDP glucuronosyltransferase family 1 member A1)
- Xpc (XPC complex subunit, DNA damage recognition and repair factor)
- Xrcc2 (X-ray repair cross complementing 2)
- Xrcc6 (X-ray repair cross complementing 6)
- Zmpste24 (zinc metallopeptidase STE24)

Genes annotated directly: involved in, ISS; IBA; ISO (5):
Chchd6, Dcph1, Faap20, Macrod1, Otub1

Genes annotated directly: involved in, ISS; IEA; ISO (19):
Usp16, Zbtb40, Nfat5, Batf, Vcpip1, Pak1, Polb, Mcm8, Zc3h12a, Atad3a, Taok3, Prap1, Vcp, Smarcal1, Trim28, Bkgd, Ccnd1, Foxo1, Ttc5

Genes annotated directly: acts upstream of or within, ISO | involved in, IEA; ISO (8):
Rad18 Atr Psen1 Wdr48 Topors Paxip1 Rad17 Casp9

Genes annotated directly: involved in, ISS; ISO (23):
- Apc (APC regulator of WNT signaling pathway)
- Atf2 (activating transcription factor 2)
- Babam2 (BRISC and BRCA1 A complex member 2)
- Cib1 (calcium and integrin binding 1)
- Dcun1d5 (defective in cullin neddylation 1 domain containing 5)
- Dele1 (DAP3 binding cell death enhancer 1)
- Fbxo31 (F-box protein 31)
- Fbxw7 (F-box and WD repeat domain containing 7)
- Gfi1 (growth factor independent 1 transcriptional repressor)
- Hrob (homologous recombination factor with OB-fold)
- Ikbkg (inhibitor of nuclear factor kappa B kinase regulatory subunit gamma)
- Kat5 (lysine acetyltransferase 5)
- Mcm9 (minichromosome maintenance 9 homologous recombination repair factor)
- Nabp1 (nucleic acid binding protein 1)
- Nabp2 (nucleic acid binding protein 2)
- Nsmce1 (NSE1 component of SMC5/6 complex)
- Rnf168 (ring finger protein 168)
- Taok1 (TAO kinase 1)
- Taok2 (TAO kinase 2)
- Timeless (timeless circadian regulator)
- Ufl1 (Ufm1-specific ligase 1)
- Usp10 (ubiquitin specific peptidase 10)
- Zbtb38 (zinc finger and BTB domain containing 38)

Genes annotated directly: involved in, IBA (17):
Trip12, Uba6, Csnk2a2, Vrk3, Fanci, Ppp4r3a, Ppp4r3cl1, Cul4b, Ppp4r3cl2, Ppp4r3b, Fbxw4, Otub1l1, Helz2, Pole3, Ppp4r3cl3, Ighmbp2, Yy2

Genes annotated directly: involved in, IBA; IEA; ISO (7):
- Baz1b (bromodomain adjacent to zinc finger domain, 1B)
- Cgas (cyclic GMP-AMP synthase)
- Chd1l (chromodomain helicase DNA binding protein 1-like)
- Lyn (LYN proto-oncogene, Src family tyrosine kinase)
- Macrod2 (mono-ADP ribosylhydrolase 2)
- Ube2t (ubiquitin-conjugating enzyme E2T)
- Vrk1 (VRK serine/threonine kinase 1)

Genes annotated directly: involved in, IEA (10):
LOC100363428, Neil1, Rev3l, Neil2, Tipinl1, Nbn, LOC120094818, Ino80, Trir, Rps3l1

Genes annotated directly: acts upstream of or within, ISO | involved in, ISO (4):
- Cdkn1a (cyclin-dependent kinase inhibitor 1A)
- Chek2 (checkpoint kinase 2)
- Tp53bp1 (tumor protein p53 binding protein 1)
- Tp73 (tumor protein p73)

Genes annotated directly: involved in, IBA; ISO (7):
Susd6, Men1, Apbb1, Uba1, Sirt1, Smg1, Stk11

Genes annotated directly: acts upstream of or within, ISO | involved in, IEA (4):
Mbd4, Brca1, Mlh3, Pmaip1

Genes annotated directly: acts upstream of or within, ISO | involved in, ISS; ISO (4):
- Chek1 (checkpoint kinase 1)
- Mre11 (MRE11 double strand break repair nuclease)
- Myc (MYC proto-oncogene, bHLH transcription factor)
- Tp53 (tumor protein p53)

Shown not to apply (1):
- Ankle1 : involved in, ISO
